Organism: Homo sapiens
Source: DisGeNET, curated associations
Class: Anatomical Abnormality

Associated genes (10):
- DYNC1I2 (dynein cytoplasmic 1 intermediate chain 2): score 0.30; GENOMICS_ENGLAND; 1 papers
- FDFT1 (farnesyl-diphosphate farnesyltransferase 1): score 0.30; GENOMICS_ENGLAND; 1 papers
- GOT2 (glutamic-oxaloacetic transaminase 2): score 0.30; GENOMICS_ENGLAND; 1 papers
- PPP2CA (protein phosphatase 2 catalytic subunit alpha): score 0.30; GENOMICS_ENGLAND; 1 papers
- RALA (RAS like proto-oncogene A): score 0.30; GENOMICS_ENGLAND; 1 papers
- APC2 (APC regulator of Wnt signaling pathway 2): score 0.30; GENOMICS_ENGLAND; 1 papers
- WDR37 (WD repeat domain 37): score 0.30; GENOMICS_ENGLAND; 1 papers
- ZNF292 (zinc finger protein 292): score 0.30; GENOMICS_ENGLAND; 1 papers
- MAPK8IP3 (mitogen-activated protein kinase 8 interacting protein 3): score 0.30; GENOMICS_ENGLAND; 1 papers
- SCAMP5 (secretory carrier membrane protein 5): score 0.30; GENOMICS_ENGLAND; 1 papers

Disease: Abnormality of nervous system morphology
UMLS: C4022810
